Organism: Gallus gallus
Source: Gene Ontology annotations
Aspect: biological process
Evidence codes: IBA biological aspect of ancestor; IEA electronic annotation

Genes annotated directly (3):
- ASAH1 (N-acylsphingosine amidohydrolase (acid ceramidase) 1): involved in, IEA
- LOC112532644 (steroidogenic acute regulatory protein, mitochondrial-like): involved in, IBA
- STAR (steroidogenic acute regulatory protein): involved in, IBA

Further genes annotated to more specific terms (36):
REST, MAPK3, WNT4, BMP2, PAQR3, INFG, BMP6, MC2R, FGF1, SCAP, ERLIN2, ABCG1, FSHB, SREBF1, NFKB1, NR1D1, FGFR4, FGF19, LPCAT3, H6PD, AQP8, DGKQ, MBTPS2, SREBF2, CYP7A1,
SIRT1, C7orf50, ERLIN1, FANCD2OS, GNAI1, PROX1, INSIG1, DKK3, BMP5, GPRC6A, ABCG4

GO term: regulation of steroid biosynthetic process
Any process that modulates the frequency, rate or extent of the chemical reactions and pathways resulting in the formation of steroids, compounds with a 1,2,cyclopentanoperhydrophenanthrene nucleus.
Identifier: GO:0050810
Synonyms: regulation of steroid anabolism; regulation of steroid biosynthesis; regulation of steroid formation; regulation of steroid synthesis; regulation of steroidogenesis
Parent terms: is a regulation of steroid metabolic process; is a regulation of lipid biosynthetic process
Regulates: regulates steroid biosynthetic process
Child terms with annotated genes: positive regulation of steroid biosynthetic process (16); negative regulation of steroid biosynthetic process (13); regulation of vitamin D biosynthetic process (2); regulation of bile acid biosynthetic process (7); regulation of steroid hormone biosynthetic process (8); regulation of sterol biosynthetic process (16); regulation of progesterone biosynthetic process (1); regulation of testosterone biosynthetic process (2)
